# gga-miR-1597-3p

Organism: Gallus gallus
Source: miRDB v6.0
Method: targets predicted by MirTarget, scored from 50 to 100; a score above 80 is most likely real

Predicted targets, score 80 to 90 (40):
ZNF710, ENOPH1, XKR6, KIF1B, GYS2, PSD3, WDSUB1, CYP2C18L, PAG1, MDGA1, GPR149, RAB21, FRS3, ANGPTL6, FMOD, VSTM4, IFFO2, GNPDA1, ABCG1, LSM4, PDIA5, HEYL, IL10RA, BSDC1, C1orf174,
FAF1, ELFN2, CYP2C18, PCSK5, XG, LOC771422, UBN1, ENTPD2L, CADPS, NRCAM, ARID1B, TRABD, GPR19, DNAL1, IL33R

Predicted targets, score 90 to 100 (14):
- GSK3A (glycogen synthase kinase 3 alpha)
- ITSN2 (intersectin 2)
- SOGA1 (suppressor of glucose, autophagy associated 1)
- PIK3C2A (phosphatidylinositol-4-phosphate 3-kinase catalytic subunit type 2 alpha)
- AK5 (adenylate kinase 5)
- RFC1 (replication factor C subunit 1)
- HACD4 (3-hydroxyacyl-CoA dehydratase 4)
- GRSF1 (G-rich RNA sequence binding factor 1)
- PAPPA (pappalysin 1)
- FARSB (phenylalanyl-tRNA synthetase beta subunit)
- WISP2 (WNT1 inducible signaling pathway protein 2)
- P3H2 (prolyl 3-hydroxylase 2)
- CLCN1 (chloride voltage-gated channel 1)
- NPL (N-acetylneuraminate pyruvate lyase)

Transcript models since retired from RefSeq, score 80 or more (42):
XM_003640965, XM_004935721, XM_004935722, XM_004936424, XM_004941408, XM_015279338, XM_015279339, XM_015280996, XM_015283349, XM_015283710, XM_015284169, XM_015284170, XM_015285037, XM_015286630, XM_015288333, XM_015288338, XM_015288343, XM_015290325, XM_015291547, XM_015293332, XM_015293355, XM_015294037, XM_015294452, XM_015294649, XM_015294650,
XM_015294651, XM_015294652, XM_015294654, XM_015294656, XM_015294657, XM_015294659, XM_015294660, XM_015294906, XM_015294907, XM_015294910, XM_015294913, XM_015297850, XM_015297851, XM_414379, XM_416296, XM_417589, XM_417811
